Bacterial Fatty acid synthetase I (Bact inhA)
Therapeutic Target Database, successful target

Gene: Bact inhA
Synonyms: Enoyl-[acyl-carrier-protein] reductase [NADH]; Bacterial InhA
Class: CH-CH donor oxidoreductase
Function: Involved in the resistance against the antituberculosis drugs isoniazid and ethionamide.

Drugs by highest clinical status
Approved: Isoniazid (inhibitor); Prothionamide (inhibitor); Ethionamide (inhibitor); Pyrazinamide (inhibitor)
Phase 2: AFN-1720 (inhibitor)
Terminated: MMV00/0053 (inhibitor)
Investigative: 2-(4,6-dimethoxypyrimidin-2-yloxy)-5-hexylphenol (inhibitor); (4-benzylpiperidin-1-yl)(2-fluorophenyl)methanone (inhibitor); Diclosan (inhibitor); N-(2,4-dimethylphenyl)-2-nitrobenzamide (inhibitor); 5-hexyl-2-(3-nitrophenoxy)phenol (inhibitor); N-(4-(diethylamino)phenyl)-2-nitrobenzamide (inhibitor); 2-(4-aminophenoxy)-5-hexylphenol (inhibitor); 4-chloro-N-(2,5-dichlorophenyl)-3-nitrobenzamide (inhibitor); N-(3,5-dichlorophenyl)-2-nitrobenzamide (inhibitor); N-(2,5-dichlorophenyl)-4-methoxy-3-nitrobenzamide (inhibitor); 2-nitro-N-(2,4,5-trichlorophenyl)benzamide (inhibitor); C16-Fatty-Acyl-Substrate-Mimic (inhibitor); (4-benzylpiperidin-1-yl)(p-tolyl)methanone (inhibitor); 5-hexyl-2-phenoxyphenol (inhibitor); 5-hexyl-2-(pyridin-3-yloxy)phenol (inhibitor); 5-octyl-2-phenoxyphenol (inhibitor); 5-PENTYL-2-PHENOXYPHENOL (inhibitor); N-(4-(4-hexyl-2-hydroxyphenoxy)phenyl)acetamide (inhibitor); N-(3,5-dimethoxyphenyl)-4-methyl-2-nitrobenzamide (inhibitor); Genz-10850 (inhibitor); 2-(3-aminophenoxy)-5-hexylphenol (inhibitor); 5-hexyl-2-(pyridin-2-yloxy)phenol (inhibitor); (4-phenylpiperazin-1-yl)(p-tolyl)methanone (inhibitor); 2-(2-aminophenoxy)-5-hexylphenol (inhibitor); 5-hexyl-2-(4-nitrophenoxy)phenol (inhibitor); 2-bromo-4-methylphenyl 2-nitrobenzoate (inhibitor); 5-hexyl-2-(pyrazin-2-yloxy)phenol (inhibitor); 5-hexyl-2-(pyrimidin-2-yloxy)phenol (inhibitor); N-(2-(4-hexyl-2-hydroxyphenoxy)phenyl)acetamide (inhibitor); (4-benzylpiperidin-1-yl)(m-tolyl)methanone (inhibitor); N-(3,5-dichlorophenyl)-4-methoxy-3-nitrobenzamide (inhibitor); N-(2,4-dichlorophenyl)-2-nitrobenzamide (inhibitor); 2-(4-hexyl-2-methoxyphenoxy)pyrimidine (inhibitor); 5-hexyl-2-(pyridin-4-yloxy)phenol (inhibitor); 5-hexyl-2-(2-nitrophenoxy)phenol (inhibitor); N-(3-(4-hexyl-2-hydroxyphenoxy)phenyl)acetamide (inhibitor); N-(2,4-dichlorophenyl)-4-methyl-3-nitrobenzamide (inhibitor); (4-benzylpiperidin-1-yl)(3-chlorophenyl)methanone (inhibitor); 4-(2-Thienyl)-1-(4-Methylbenzyl)-1h-Imidazole (inhibitor); Indole Naphthyridinone (inhibitor); 2-Hexadecynoic acid (inhibitor); Beta-D-Glucose (inhibitor); Nicotinamide-Adenine-Dinucleotide (inhibitor)
